GO term: mitochondrial intermembrane space chaperone complex
Species: Danio rerio
Database: Gene Ontology annotations
Description: mitochondrial protein-containing complex localised in the mitochondrial inner membrane space that chaperones proteins to the TIM22 complex for insertion into the mitochondrial inner membrane.
Identifier: GO:0042719
Synonyms: small TIM complex
Parent terms: is a mitochondrial protein-containing complex; part of mitochondrial intermembrane space
Aspect: cellular component
Evidence codes: IBA biological aspect of ancestor; IEA electronic annotation; TAS traceable author statement

Genes annotated directly (5):
- timm10b (translocase of inner mitochondrial membrane 10 homolog B (yeast)): part of, IBA
- timm9 (translocase of inner mitochondrial membrane 9 homolog): part of, IBA; IEA
- timm23a (translocase of inner mitochondrial membrane 23 homolog a (yeast)): part of, TAS PMID:12154367
- timm13 (translocase of inner mitochondrial membrane 13 homolog (yeast)): part of, IBA; IEA
- timm10 (translocase of inner mitochondrial membrane 10 homolog (yeast)): part of, IEA
